# RUBITECAN

Organism: Homo sapiens
Source: Probes & Drugs

Targets (8):
- ABCC2 (ATP binding cassette subfamily C member 2): cellular pActivity 4.22
- ABCC3 (ATP binding cassette subfamily C member 3): cellular pActivity 4.99
- ABCC4 (ATP binding cassette subfamily C member 4 (PEL blood group)): cellular pActivity 5.29
- ACHE (acetylcholinesterase (Yt blood group)): biochemical pActivity 5.44
- HTT (huntingtin): biochemical pActivity 4.7
- PTGS1 (prostaglandin-endoperoxide synthase 1): biochemical pActivity 4.57
- RORC (RAR related orphan receptor C): biochemical pActivity 6.62
- TOP1 (DNA topoisomerase I): inhibitor; drug target
